otitis media; recurrence
Homo sapiens, Harmonizome dataset GAD Gene-Disease Associations

disease cluster belonging to disease group unknown (Genetic Association Database)

Set type: disease
Association: gene-disease associations curated from genetic association studies
Measurement: genetic association by data aggregation from genome-wide association and other genetic association studies

Genes (14):
TNF, SERPING1, IL4, IL10, IL6, TLR2, MBL2, IL1RN, IL1B, PARP1, IL1A, CXCL8, TLR4, NOS2
